Gene set: PMC3185579__F3
Species: Homo sapiens
Database: Harmonizome dataset PFOCR Pathway Figure Associations 2024
Description: TLR-dependent and independent IFN-I induction, signaling and action (Pathway Figure Optical Character Recognition, )
Study: PMC3185579
Link: https://pfocr.wikipathways.org/figures/PMC3185579__F3.html
Set type: pathway
Association: protein-pathway associations extracted from figures in published literature
Measurement: association by literature curation

Genes (19):
TLR3, ISG15, MYD88, TYK2, STAT2, JAK1, STAT1, IRF5, ISG20, IRF7, MX1, ATF2, TRIM50, TBK1, IRF3, RNASEL, TLR9, TLR7, IRF9
